Relations of Homo sapiens LSP1P3 in curated interaction databases, through Pathway Commons

LSP1P3 interacts with RINT1 (BioGRID) [PMID 25416956]; TFIP11 (BioGRID) [PMID 25416956].